Organism: Gallus gallus
Source: Gene Ontology annotations
Aspect: biological process
Evidence codes: IEA electronic annotation

Genes annotated directly (1):
- RBPJ (recombination signal binding protein for immunoglobulin kappa J region): involved in, IEA

GO term: positive regulation of ephrin receptor signaling pathway
Any process that activates or increases the frequency, rate or extent of ephrin receptor signaling pathway.
Identifier: GO:1901189
Synonyms: activation of Eph receptor signaling pathway; activation of Eph receptor signalling pathway; positive regulation of Eph receptor signaling pathway; positive regulation of Eph receptor signalling pathway; up regulation of Eph receptor signaling pathway; up regulation of Eph receptor signalling pathway
Parent terms: is a positive regulation of signal transduction; is a regulation of ephrin receptor signaling pathway
Regulates: positively regulates ephrin receptor signaling pathway
